GO term: negative regulation of natural killer cell chemotaxis
Species: Bos taurus
Database: Gene Ontology annotations
Description: Any process that stops, prevents or reduces the frequency, rate or extent of natural killer cell chemotaxis.
Identifier: GO:2000502
Parent terms: is a negative regulation of lymphocyte chemotaxis; is a regulation of natural killer cell chemotaxis
Regulates: negatively regulates natural killer cell chemotaxis
Aspect: biological process
Evidence codes: IEA electronic annotation

Genes annotated directly (1):
- CCL2 (chemokine (C-C motif) ligand 2): involved in, IEA
